microRNA set: Mammary Glands Human
Species: Mus musculus
Database: miEAA, miRWalk Organs mature

microRNAs (5):
- mmu-miR-101a-3p
- mmu-miR-132-3p
- mmu-miR-132-5p
- mmu-miR-155-5p
- mmu-miR-212-3p
